Organism: Mus musculus
Source: miEAA, GO Annotations indirect mature

microRNAs (1):
- mmu-miR-15a-5p

microRNA set: response to leukemia inhibitory factor (GO:1990823)
